Organism: Aspergillus nidulans FGSC A4
Source: Gene Ontology annotations
Aspect: biological process
Evidence codes: IEA electronic annotation

Genes annotated directly (1):
- rai1: involved in, IEA

GO term: positive regulation of termination of RNA polymerase II transcription
Any process that activates or increases the frequency, rate or extent of termination of RNA polymerase II transcription.
Identifier: GO:1904595
Synonyms: positive regulation of RNA 3'-end formation by RNA polymerase II; positive regulation of RNA polymerase II transcription termination; positive regulation of transcription termination from Pol II promoter; positive regulation of transcription termination from RNA polymerase II promoter; up regulation of RNA 3'-end formation by RNA polymerase II; up regulation of RNA polymerase II transcription termination
Parent terms: is a positive regulation of termination of DNA-templated transcription; is a regulation of termination of RNA polymerase II transcription
Regulates: positively regulates termination of RNA polymerase II transcription
